microRNA set: CTD-2528L19.6
Species: Homo sapiens
Database: miEAA, NPInter precursor

microRNAs (1):
hsa-mir-216b
